Melanocytes, Embryos
Danio rerio, singleCellBase

Papers: A single-cell transcriptome atlas for zebrafish development
Tissue: Embryos

Markers, PMID 31782996 (2):
slc24a5 tyr
